# MLL1/2 complex (GO:0044665)

Organism: Drosophila melanogaster
Source: FlyEnrichr library GO Cellular Component 2018
Set type: genes annotated to a Gene Ontology cellular component

Genes (9):
- trx (trithorax)
- Dpy-30L1 (Dpy-30-like 1)
- CG33695 (uncharacterized protein)
- wds (will die slowly)
- Rbbp5 (Retinoblastoma binding protein 5)
- ash2 (absent, small, or homeotic discs 2)
- Mnn1 (Menin 1)
- CG1575 (uncharacterized protein)
- Hcf (Host cell factor)
